Organism: Drosophila melanogaster
Source: Gene Ontology annotations
Aspect: cellular component
Evidence codes: IBA biological aspect of ancestor; IDA direct assay; IEA electronic annotation; IMP mutant phenotype; IPI physical interaction; ISS sequence or structural similarity; NAS non-traceable author statement; TAS traceable author statement

Genes annotated directly (27):
- bou (boudin): located in, IDA PMID:28977027; IEA
- Cont (Contactin): located in, IDA PMID:15459097; IEA
- Patj (patj): located in, TAS PMID:12231350
- bark (bark beetle): located in, IMP PMID:22930751; IDA PMID:25704509; IEA
- scrib (scribble): located in, IDA PMID:10688207; NAS PMID:11700298; TAS PMID:12141438; TAS PMID:12565697; 1 more
- yrt (yurt): located in, IDA PMID:16950127
- sinu (sinuous): is active in, IBA | located in, IDA PMID:14734539
- CG45049 (uncharacterized protein): located in, ISS PMID:14734539
- crim (crimpled): located in, IDA PMID:22930751
- vari (varicose): located in, IDA PMID:17267446; IDA PMID:18485238
- Gli (Gliotactin): is active in, IBA | located in, IDA PMID:12782681
- Lac (Lachesin): located in, IDA PMID:14681183
- CG3770 (uncharacterized protein): located in, ISS PMID:14734539
- Nrg (Neuroglian): located in, IDA PMID:12782686; IDA PMID:17032735; IDA PMID:24496625; IEA
- Atpalpha (Na pump alpha subunit): located in, IDA PMID:12782686; IDA PMID:12930776
- cora (coracle): located in, IDA PMID:24496625; IDA PMID:8162854; IEA
- Tsf2 (Transferrin 2): located in, IPI with Nrx-IV, Cont, Nrg PMID:20935638; IEA
- CG10339 (uncharacterized protein): is active in, IBA
- kune (kune-kune): is active in, IBA | located in, IDA PMID:20407131; IMP PMID:28977027; ISS PMID:14734539
- pck (pickel): is active in, IBA | located in, IDA PMID:22930751; ISS PMID:14734539
- dlg1 (discs large 1): located in, IDA PMID:17032735; IEA
- sdt (stardust): located in, TAS PMID:12231350
- wun (wunen): located in, IDA PMID:22675212
- nrv2 (nervana 2): located in, IDA PMID:12782686; IDA PMID:17164420
- CG6398 (uncharacterized protein): located in, ISS PMID:14734539
- Mcr (Macroglobulin complement-related): located in, IDA PMID:24496625; IDA PMID:24496626
- bbg (big bang): located in, IDA PMID:23378635

Genes annotated directly: located in, IEA (5):
Tsp2A, Ssk, Nrx-IV, mesh, cold

Further genes annotated to more specific terms (5):
Fas3, hoka, l(2)gl, Mdr65, moody

GO term: septate junction
A cell-cell junction that forms a continuous band around each cell in an epithelium; within the septate junction the membranes of adjacent cells maintain a constant distance of approximately 15 nm; found in arthropods.
Identifier: GO:0005918
Parent terms: is a tight junction; part of apical junction complex
Child terms with annotated genes: pleated septate junction (5); smooth septate junction (8)
